# Sertoli cell-only syndrome

Organism: Homo sapiens
Source: Enrichr library Rare Diseases GeneRIF ARCHS4 Predictions
Set type: genes associated with a disease
Resource: https://www.ncbi.nlm.nih.gov/gene/about-generif

Genes (200):
PHF7, RP11-360D2.1, GARIN3, TRMT5, RNF17, SRRM5, FKBP6, MROH5, NSUN4, C5orf47, GTF2IP20, FAM187B, SPATA31A1, TXNDC2, ZCWPW1, SPATA31D5P, ZIM2, DRICH1, IRGC, SPATA31E1, RP11-566K19.5, ADAD1, CH507-42P11.2, CFAP144P1, SPATA31F2P,
TP53TG3, SPG7, ALMS1, TOPAZ1, PRNT, GARIN4, LMNTD2, ODF1, COX8C, CRISP2, TEX44, UBXN8, SPATA31A5, C21orf140, CCDC54, HOMER2P1, UBE2U, RP11-249L12.1, TMCO2, GPHA2, RP11-266L9.3, CTC-441N14.4, SPEM1, RP11-457D20.2, RP11-244K5.6,
AKAP4, AC130709.1, HORMAD2, SPATA31C2, CTA-246H3.8, KCNV2, OR7E104P, BUB1, PRM1, ANKRD26P1, CALR3, HSFY2, TMEM31, CCDC196, YBX2, AXDND1, CHCT1, SMCP, LRRC74A, FSCB, OR11K1P, TPD52L3, DNAJB8, SPATA31F1, RAD51AP2,
ACTL7B, HSFY1P1, RP11-527L4.9, RP11-798K23.3, PHF13, SLC25A31, RP11-114H24.2, C10orf120, DMRTC2, HORMAD1, MARCHF10, ALLC, AC004381.6, C2orf78, TSSK6, RP11-98J23.1, OR7E101P, SPO11, RP4-816N1.8, ADAM6, C16orf82, CCDC188, SMC1B, TTLL8, DDX4,
DUSP21, SOFU1, PGK2, TDRD10, SPZ1, RP11-613H2.1, C20orf141, U51561.1, TNP1, DCAF4L2, C3orf22, CAPZA3, LRTM3, GARIN6, TEX55, MS4A14, ACSBG2, RP11-486O13.5, SLC6A10P, HMGB4, MAJIN, HERC5, TRIM42, SPATA22, MAEL,
RP11-404K5.2, DMRTB1, PRR30, SMKR1, RANGAP1, OR7E156P, SPATA31A3, CABS1, LELP1, TMEM191A, CIMAP1D, ZNF541, PPP1R2C, RP11-384K6.6, GTSF1L, SAXO1, RNF151, RP11-526D8.7, RNF148, ACTL7A, ODF2, RAD21L1, TBC1D3F, H1-7, TEX56P,
PRM3, SPEM2, SPATA31D1, GARIN5B, RGS22, TPPP2, RP11-104H15.12, DCAF4L1, SPATA31C1, TBATA, SPATA3, SPACA4, OR2H1, SPPL2C, GTF2IP12, SOX30, TSKS, TMCO5B, DAG1, C20orf173, UBL4B, PCSK4, RP13-254B10.1, RP11-1379J22.7, ETNK2,
GARIN1B, RP11-322N21.2, PRM2, AKAP1, OR5E1P, PAGE2B, TBC1D28, ACKR5, DAZL, TCP11, DBIL5P, RNF133, CPAP, BPIFA3, CST13P, LRRC37A6P, TSSK2, RP11-402G3.5, RNASE11, TSSK1B, CTAGE1, KIF2B, SSMEM1, HDGFL1, RBM46
